Brd4 (bromodomain containing 4)
Mus musculus, ChIP-Atlas target genes

Method: ChIP-seq peaks within 1 kb of the transcription start site, averaged over public experiments; at most 1,000 genes are listed

Genes ranked by mean peak score (1000):
Nfyc, Epc1, Rbm39, Pcbp1, Zc3h6, Drc8, H4c3, Hexim2, Srcap, Trmo, H3c6, Dynlt2a2, Dynlt2a3, Asmt, Cltc, Morf4l1, Sp1, Tcte3, Sspn, Zranb2, Pcif1, Kmt5b, Ap1g1, Srsf7, H4c14,
Ywhae, Hspa8, Zfp869, Polr2a, Dync2i2, Ermardl1, Ermardl2, Zc3h4, Uspl1, Atf4, Hnrnpk, Rmi1, Fus, Sf3b3, Cog4, Csde1, Zfat, Ermard, Dnajb4, Gabpb2, Hnrnpa2b1, Eef1a1, Srsf1, Fubp1, Ndufs7,
Eif4b, H3c14, Cbx3, H3c15, Rhbdd3, Ewsr1, H4c11, Zfp518a, Cox20, Ythdf2, H1f2, Naca, Hnrnpa3, Cnbp, Ddx39b, Nrf1, Kmt2e, Mettl25, Ccdc59, H2ac19, H2ac18, Hjurp, A730008H23Rik, Zfp143, H3c7,
Polr2m, Mtf2, Rbm25, Raf1, Zfp335, Hspa9, H2bc18, Rpl5, Klf7, H3c13, Gtf3c6, Srsf5, Srek1, Ube2i, Eapp, Rpl3, H4f16, Ppp4r3b, Ilf2, Knl1, Ppm1a, Kdm3a, Rps29, Ddx5, Atp5mc2,
Cep95, Hps5, Gtf2h1, Rps6, H2ac21, H2bc21, H2ac20, Cipc, Spg11, Oasl1, H4c4, Cdk12, Actb, Cacybp, Zzz3, Calm1, H4c8, Mat2a, Rpl35a, Iqcg, Ptma, Zfp868, Prmt5, Napepld, Rpl27,
Ubb, H3f3b, Bclaf1, Ube2d3, Prdx1, Adnp, Nme1, Mfsd11, Srsf6, Rps7, Ep300, Srsf2, H2bc4, H2ac6, Tia1, H4c18, H1f4, Rps8, Mmadhc, Nudt15, Srsf3, Chtop, Ctnnb1, Ccar1, Dido1,
Ufc1, Fnbp4, Fmc1, Tnrc6a, Rpl21, Tab1, Mrpl44, Hnrnpd, Rps3a1, Trappc2b, Eif3a, Hnrnpm, Chrac1, Rsrc2, Kntc1, Snx5, Mgme1, Rpl10a, Pole4, Mcl1, Lrp6, Sfpq, Nucleolin, Kmt2d, H2bc9,
Hemk2, H2ax, Tex14, Zfp207, Rpl17, Ubc, Dcaf10, Rdh14, Tra2b, Urgcp, Tbrg4, Mettl9, Sphk2, Rpl23, H2bc6, Smim10l1, Ccnl1, Ddx17, Rpl26, Ssbp1, U2surp, Eif4a1, Slirp, Nrp, Alkbh1,
Zfp706, Clk1, Cops3, Serbp1, Ppp2r2a, Tasor, Mtg1, H4c9, Rpl18, Polg, Nop58, Eif5, Rpl27a, Zfp62, Birc6, Ube2j2, Slc35e2, Srp19, Fam227b, Dtwd1, Ppia, Eif1, Nabp1, Hspa4, Ppp1r10,
Snrpb, Slc3a2, Cul5, Nsfl1c, Rps20, Dnajb12, Mtmr10, Tomt, Lamtor1, Gtf2a1, Rpl32, Rpl29, Rpl9, Lias, Cops7a, Kansl2, Rps23, Snw1, Cradd, Ankrd37, Tmco1, Eif4g2, AW549877, Mrpl1, Pbld2,
Hnrnph3, Ctnna3, Rps14, Mrps18b, Elf1, Cbx5, Herpud1, Srrm2, Pcbp2, Fbxl5, Pum2, Hmgxb4, Hnrnpab, Gpr19, Klhl24, Xtbd1, Rprd2, Gabpb1, Ist1, Tmem17, Gorasp2, Hnrnpa1, Kansl1, Wdr36, Taf4,
Haus1, Vps33a, Tyw5, Maip1, H2bc12, H2ac12, Oxsm, Wbp4, Rbbp6, Zfp1, Atp5f1a, Hsp90ab1, Zfp866, Txn1, Arf1, Rpl15, Nkiras1, Lamp1, Rnf7, Setd5, Ino80, Rpl11, Cirbp, Mrpl39, Matr3,
Foxj3, Rpl13, Gid8, Sde2, Wbp11, BC049715, BC049762, Rpl34-ps1, Rpl34, Lsm14a, Calm2, Sacm1l, Utp3, Clk4, Actr3, Seh1l, Cnot10, Zfp507, Slc39a13, Alkbh3, Zfp433, Gm32687, Mmaa, Washc2, Tzmp1,
Trap1, Atf1, Mfsd1, Btbd8, Ythdf3, Thrap3, Topors, Tsc1, Zfp280d, Ngly1, Eif3e, Nipsnap2, Mrps35, Arhgdia, Eif4e2, Zfp341, Snrnp27, H4c6, Rsrp1, Heatr6, Frg2f1, Dcp1a, Zbtb40, Ppp4r3a, Zfp119a,
Mttp, Wtap, Mrpl48, Dhx9, H3c3, Nfat5, Trmt10a, Rps27l, Tpt1, Smndc1, Mdm2, Ppp6r3, Puf60, Stx16, Hnrnpa0, Bkgd, Birc2, Fam162a, Mix23, Hdlbp, Nfkbia, Sppl2a, H4c17, Calm3, Zfp959,
Ranbp2, Pum1, Smg5, Rpl18a, Nup62, Il4i1b, Atf5, Zbtb37, Zfp963, Poldip3, Crebzf, Rbm33, Amdhd2, Ankrd40, Rnps1, Cct4, Rab11b, Dpy19l4, Mtdh, Eef1akmt2, Son, Gart, Mob4, Cdc42, Tor1aip2,
Trp53inp1, Wdr43, Anapc10, Abce1, Hlcs, Septin2, Gars1, Ankrd13c, Tob2, Srek1ip1, Cwc27, Bscl2, Klf6, Rptor, Caprin1, Hnrnpf, Rps15, Zfp638, A430005L14Rik, Tsc22d1, Prrc2a, Tor1aip1, Sec62, Nup54, Anapc5,
Csnk1d, Nuf2, Rpl36, Pafah1b1, Acp2, Gtf3c3, Ilf3, Tm2d1, Srsf10, Scaf8, Ube3a, Luc7l2, Dtwd2, Dars1, Hnrnph1, Fam53c, Tmem80, Deaf1, Rab13, Usp48, H3c2, Ubac2, Rdm1, Marchf7, Zfp655,
Rps27rt, Trp53rkb, Rad23b, BC005537, Pcm1, Sf3b1, Trpm7, Cpsf1, Psmd3, Rufy1, Brd2, Agbl5, Atxn7l2, Nudcd3, Tbl1xr1, Taf1d, Atxn7l3b, Luc7l, Gtf2i, Rpf1, Ptpn2, Csnk1a1, Agk, Ssbp2, Rrm1,
H4c12, Hnrnpr, Clcn4, Ddx20, Rbm14, Gm21992, Dnaja1, Nr1d2, Ints14, Pnrc1, Myl12a, Tmem209, Ssmem1, Phf7, Bap1, Klhl9, Hnrnpc, Gpatch8, Rps15a, Vps52, Rps18, Mrps7, Gga3, Gosr1, Xpnpep3,
St13, Sltm, Rpl24, Sgo1, Kat7, Rpl37, Rbm5, Nbn, Faf2, Ndufs3, Kbtbd4, Ran, Npm1, Zfp148, Tbck, Aimp1, Rab33b, Polr1has, Polr1h, Pcnp, Tomm20, Rps10, Ncor1, Ints6, Pigl,
Thoc1, Ahi1, Rpl19, Rps3, Ftl1, Elk4, Nup153, Rfesd, Tmem222, Necap1, Nufip2, Klhl20, H2ac24, Rps19, Ints12, Gstcd, Sumo3, Unk, Ttc32, Selenot, Slc33a1, Dennd6a, Nedd4, H2ac23, Gnb2,
Rala, Mff, Opa1, Rpl41, Smarcad1, Snrnp35, H2bc24, H2bc23, Mrpl21, Ighmbp2, Slc72a1, Ppp1r15b, Atp6v0c, Pnisr, 2410002F23Rik, Anp32e, Acyp2, Champ1, H1f3, Pafah1b2, Ate1, Kdm5a, Dhps, Apc, Htra2,
Ptpa, Crat, Rbl1, Hexim1, Txnl1, Sfswap, Rps17, Atf7ip, Kmt2a, Hspe1, Hspd1, H4c1, Asxl1, Zbtb8os, Rbbp4, Slc38a2, Arhgap35, Map2k2, Usp34, Sf3b4, Alg8, Tmem242, Sumf1, Gtf2ird2, Amotl2,
Atad2b, Dennd6b, Bcl7b, Zkscan8, Rab11a, Tent2, Fam8a1, Ube2l3, Tatdn3, Nsl1, Slc9a1, Phb2, Emg1, Nucks1, Tbc1d7, Drg1, Ulk2, Eprs1, Tyw3, Cryz, Rraga, Zcchc4, Dedd, Ddx6, Rad54l2,
Tnrc6b, Nudt9, Akt1s1, Faf1, Yars1, S100pbp, Zbtb44, Pradc1, Cct7, Atg10, Rab30, Tbc1d17, Oaz1, Tut7, Zfand5, Asxl2, Mtmr2, Notch2, Dhodh, Rnf4, Psmd7, Atp6v0a1, Nelfa, Ywhaz, Brca2,
Map2k5, Trip4, Drg2, Zfp292, Sdhaf2, Cpsf7, Tbpl1, Cdk5rap1, Ddx3x, Dync1li2, Pprc1, Hnrnpdl, Cstf2t, Atxn2l, Tra2a, Cox5a, Gtf2b, Ddx1, Ppp1r12a, Chd8, Ppp2ca, Epc2, Zmym5, Ptbp1, Rpl12,
Lrsam1, Phip, Mios, Zc3h11a, Zbed6, Iws1, Zfp119b, Trmt10c, Cd164, Sfi1, Eif3d, Srd5a3, Chordc1, Itgb1, Rps28, Ndufa7, Rbks, Babam2, Rpl7a, Med22, Ufl1, Gtpbp4, Fra10ac1, Hsp90aa1, Saysd1,
Gbe1, Galk2, Ubqln4, Srsf4, Ccdc124, Lamtor2, Tfrc, Adprh, Dusp1, Hspa5, Cct8, Alyref2, Lsg1, Cops2, Nek4, Pnrc2, H3c10, Trmt2a, Ranbp1, Polr3e, Dph6, Ino80d, Slc20a1, Wdr77, Atp5pb,
Prkacb, Arid1a, Ppp1ccb, Prdm10, Mef2a, Wdr75, Isy1, Ppp1cc, Yeats4, Cdiptos, Cdipt, Tcf3, Gpbp1, Rad21, Mdm4, Rft1, Dus1l, Tssk6, Ndufa13, Ercc6l2, Pdap1, Bud31, Dis3l, Elob, Qtman,
Atp5mc3, Gpr155, Septin7, Snrpc, Bptf, Snrpe, Gmfb, Jrk, Fignl1, Arih1, Tnpo1, Rnf6, Maz, Pex3, Adat2, Zfp438, Gapdh, Rrn3, H2bc13, H2ac13, Ccdc88a, Lta4h, Hif1a, Fam204a, Tob1,
Usp3, Rrp15, Chchd2, Smarcc1, Hmgn2, Eif4h, Psph, Cct6a, Dnajb9, Mllt10, Wdr41, Ccnl2, Arl15, Sumo2, Rps13, Fubp3, Bag6, Zscan25, Usp47, Zfp882, Ociad1, Ssrp1, Psmb2, Txnl4b, Gosr2,
Dhx38, Mrpl20, Ywhag, Snrnp70, Cnot8, Canx, Zdhhc17, Zbtb21, Rps12, Aasdh, Ptp4a1, Zfx, Pigq, Ube2z, Ankrd17, Stag1, Rpl7l1, Eed, Hipk1, Otub1, Mrpl3, Hmgb2, Vps29, Rad9b, Eci1,
Kif5b, Ccni, 2010109A12Rik, Clptm1l, Chmp3, Crem, Fem1b, Rcbtb1, Kctd20, Ints7, Dtl, Ythdc1, Tubb4b, Btf3, Fancl, Atp5f1b, Cep63, Anapc13, Atg16l1, Sub1, Gar1, Cpped1, Mrpl58, H3f3a, Ube2g2,
Slc25a3, Rps26, Arnt, Trir, Arhgap11a, Ptges3, Rfc4, Immt, Zwilch, Rpl4, Serinc1, Aars1, Txndc15, Tcf12, H3c1, Eif5a, Picalm, Arl14ep, Hint3, Top3b, Wdr4, Msra, Pdss1, Cse1l, Fam149b,
Ecd, Zfp428, Kctd5, Supv3l1, Rplp0, H3c11, Ppan, Eef2, Cwc22, Psma6, Ddx59, Gnpat, Fsaf1, Ccdc107, Tcp1, Mrpl18, E2f3, Smim14, Fbxw2, Ndufc2, Adprs, C330018D20Rik, Btg2, Zfp445, Trim41,
Msi2, Rab7, Pcna, Mtif2, Cited2, Paip2, Vps51, Mphosph9, Mtrfr, Ccm2, Ubald1, Mars1, Rcbtb2, Adpgk, Ncbp3, Ube2q1, Snrpd1, Ubqln1, Trdmt1, Rpl38, Arl8b, Ttc14, Aars2, Rnpc3, Rhbdd1,
Hmgb1, Prmt3, Wsb1, Nhlrc2, Dclre1a, Nsrp1, Rac1, Ssu72, Ice2, Enoph1, Tpk1, Man2c1, Tcerg1, Mtch2, Klhdc4, Exoc2, Ptcd2, Mrps27, Gspt1, Ppp1cb, Gadd45gip1, Ncbp2, Ncbp2as2, Selenof, Hs2st1,
Nmnat1, Lzic, Tnrc6c, Tsnax, Rps27a, Clhc1, Cox7c, Adk, Nol7, Tnks2, Sil1, Brpf1, Scfd1, Kdm5c, Ints13, Fgfr1op2, Cnot6, Vars1, D17H6S56E-5, Qrich1, Rbm12, Cpne1, Mak16, Phrf1, Tmpo,
Pdia3, Catsper2, Gmeb2, Ncstn, Copa, Tuba1b, Hnrnpul1, Trmt44, Kmt2c, Blmh, Oga, Slc44a1, 4930453N24Rik, Ddx56, Smg7, Flcn, Usp8, Abhd10, Txnl4a, Naa12, Mageb3, Ctdspl2, Slain2, Mapk1ip1l, Ubr5
